Relations of Homo sapiens SCUBE3 in curated interaction databases, through Pathway Commons

SCUBE3 interacts with HNRNPH1 (BioGRID) [PMID 26760575]; MMP2 (IntAct) [PMID 21441952]; MMP9 (IntAct) [PMID 21441952]; PRKN (BioGRID) [PMID 35256949]; SCUBE1 (HPRD) [PMID 15234972]; TGFBR2 (IntAct) [PMID 21441952].